Organism: Homo sapiens
Source: ChEA3 tissue library, lung
Content: genes co-expressed with the factor in samples of this tissue

Co-expressed genes (300):
ZNF331, JUNB, ZFP36, DUSP1, BTG2, NR4A3, PTGER4, FOS, KLF6, RASSF5, RGS2, IL10RA, PDE4B, MAP3K8, LCP2, RASGEF1B, CSRNP1, LCP1, CYTH1, NR4A1, HCLS1, PNRC1, GPR183, EGR2, DUSP2,
SAMSN1, NFKBIZ, LAPTM5, JAML, CD83, ARHGAP30, MYO1F, PIK3R5, ITGAL, SERPINB9, CD53, ITGB2, STAT5A, TAGAP, TNFAIP3, CREM, PARVG, CLK1, TNFRSF1B, ADGRE5, DOCK2, TNF, PPP1R15A, BTG1, INPP5D,
RNF149, DENND1C, EVI2A, SARAF, CCDC69, IKZF1, SRGN, CXCR4, APBB1IP, ARID5A, ASTL, BHLHE40, MGAT4A, DEF6, PTK2B, ARHGAP9, PTPRC, FOSL2, SPATA13, NFKBID, PDE4A, CYTH4, EVI2B, ARHGAP45, PIK3R1,
PTPN22, MYLIP, ID2, NFIL3, RORA, RNF166, SLA, MYO1G, ZFP36L2, HECA, CDC14A, PREX1, PIM1, IRF1, BTN3A1, RASAL3, ARHGEF6, ARHGAP25, NDEL1, LSP1, KCNAB2, TRAF1, PNRC2, CD69, RCSD1,
CELF2, TNFSF14, FYN, PRKCH, GNG2, TANK, CORO7, CYTIP, WAS, BMAL1, IL16, PIK3IP1, RHOH, RASSF1, CSGALNACT2, LDLRAD4, ARHGEF3, P2RY10, GMIP, CCDC88B, RALGDS, FGD3, GABARAPL1, GCH1, B3GNT2,
KLF2, PPP1R15B, PLCB2, CD48, RAB8B, TSC22D3, WTAP, TMC8, GBP2, OTUD1, ARHGAP4, NCKAP1L, HERPUD2, THEMIS2, DOCK8, SNRK, CD96, TMEM273, NFATC2, PLCL2, KMT2E, RBL2, SYTL3, PSTPIP1, PHF1,
SLC2A3, ACAP1, RGS1, TOMM20P2, TAP1, CYLD, RASGRP1, ELF1, UBE2D3, ADA2, RAB27A, GPR65, AOAH, SASH3, MSL3, ZNF10, ARAP2, MAP4K1, STK10, TSPYL2, IRF4, HBP1, ITGA4, CD37, TERF2IP,
RNASET2, SMAP2, FNBP1, SH2D2A, PARP8, RP11-75L1.2, CLEC2B, CDC42SE2, FMNL1, ICOS, ICAM3, LPXN, PIK3CD, STK17B, ATXN7, NXF1, ITGAM, CASP1, BCL6, SOCS3, ZBTB1, RIN3, PELI1, TASL, RP11-693N9.2,
CYFIP2, SLFN11, IL2RG, SNX20, SELPLG, TRGC1, IL7R, PHF11, CLEC7A, STAT4, BTN3A3, PRDM1, PPP1R16B, GAB3, NOD2, MOB3A, ITGB7, PPM1M, WIPF1, IL18RAP, LILRB1, SATB1, PTPN6, TRAF3IP3, CCR5,
NFKB1, LEPROTL1, RGS14, ITSN2, TBC1D10C, TENT5C, NLRC5, FGFR1OP2, ARHGEF1, SELENOK, IKZF5, ZC3H12A, SFMBT2, GLIPR2, EGR3, APBB3, FLI1, EIF4E3, ZAP70, P2RY8, RIPK3, ZNF394, OLR1, HBEGF, IL21R,
FGL2, DPEP2, SRSF7, SUN2, MATK, NLRC3, CIDEB, CHMP1B, PTPN7, PDCD4, GPRIN3, ITK, SKAP1, ITPKB, IL2RB, JAZF1, CLEC2D, NONOP2, CACNA2D4, FOSB, MCL1, SUSD6, PRKCQ, SESN1, ITM2A,
LRRC8C, DDX3Y, RNF38, PPP3CC, ALOX5AP, LITAF, MSL2, NFATC1, STAT5B, EGR1, CHST11, DNAJB1, SNAI3, RSRP1, PTPRE, CRTAM, CCSER2, HSPA7, ZC3HAV1, FAS, ISG20, RASA2, CD7, CCL3L3, GIMAP4

Transcription factor: NR4A2 (nuclear receptor subfamily 4 group A member 2)
